Organism: Homo sapiens
Source: ChEA3 tissue library, cervix
Content: genes co-expressed with the factor in samples of this tissue

Co-expressed genes (299):
BCLAF3, TAOK1, RP11-1023L17.1, KIF27, PARGP1, UBE2Q2P2, SPOPL, ANKRD20A3P, ZNF529, BP-21264C1.1, RAB11FIP2, HYCC2, GUSBP2, PTEN, RIC1, BMS1P4, RNF32, BMS1P22, ZNF573, RP11-226E21.4, TTBK2, ZNF280D, ZNF765, GAN, BMS1P1,
TTC21B, CFAP44, IFT70A, RP11-33B1.1, TULP4, MAP3K1, ZNF518A, RP11-159D12.5, HNRNPA1P68, ZNF322, IFT38, LCORL, TTN, ANKRD18EP, LRRC37B, RP11-726G1.1, BP-2189O9.2, FAM91A1, RP11-124L9.6, ZNF761, CIBAR1, RP11-113D6.10, RPL23AP64, BMS1P2, RP11-504P24.3,
KLHL42, CCDC171, ZNF23, DGCR5, ZC3H6, NBPF26, SLC25A51, LCOR, OGFRL1, MCPH1, CASP8AP2, HSPA12A, TMEM260, CCDC150P1, ARHGAP42, SUGT1, RP11-496H1.1, DUXAP9, ZNF564, SLC71A3P, SMIM8, MRPS31P5, SIAH1, HAPSTR1, PDZK1,
ZNF782, AGAP5, ACSM3, RP3-472M2.2, MDM2, SMG1P6, ARK2N, NBPF11, DYRK2, PARG, MOSMO, SEPTIN7P2, BX004987.1, RNF103, CFAP70, GTF2H2, ALG10, TMEM161B, POLR1HASP, CTD-2331H12.8, L3HYPDH, HMBOX1, FAM231D, INO80D, DMXL2,
ANKRD26, LRRC37BP1, GUCY1A2, ULK4, SYNJ2BP, RP11-458D21.5, TPTEP1, RP11-419C5.2, CCDC39, USP3, MTURN, ZNF337, GSTM2, RPL23AP52, YIPF4, KCNIP4, ZNF101P2, SCN9A, TTC6, CSNK1G1, GALNT16, VXN, SLC30A5, UHRF2P1, RP11-145E5.5,
UBE2L2, IQCH, H3C6, AC097374.2, HEATR4, EIF2AK3, GOLGA2P11, FAR2P2, ANKRD36BP2, ZNF154, GCC2, RAB40A, FGD5, EIF4ENIF1, LRRC37A3, RP5-1021I20.4, SERHL2, RORA, KLRA1P, LRRC37A17P, PDXDC2P, ERAP1, OVOS2P, GBGT1, ZNF845,
TPTE2P6, NBPF1, HNRNPA1P76, CH17-64J14.4, ZC3H12B, DMAC2L, PZP2P, ANKRD18CP, ADCY2, TUNAR, LINC00680, GTF2IP12, ZNF383, RP11-701H24.9, MALRD1, CSNK1A1P1, RUNDC3A, DET1, PLGLB1, SHPRH, RP11-572F4.1, GTF2H2C, TMF1, NPHP3-ACAD11, NBEA,
HERC2P4, MTRF1L, STX17, ANKRD36C, CCDC180, CTC-527H23.1, NOTCH2NLA, ZRANB1, ZNF839, RP3-449O17.1, TMEM231, RP11-345P4.6, SDHAP1, LRIG2, ATOSA, FER1L5, KCNJ13, NBPF12, CCDC192, RP11-568K15.1, SBF2, AGAP4, GFOD3P, AP000925.2, KCNE3,
SYNE3, RP4-533D7.3, GTF2IP7, BPHL, ATP2C2, CTB-20D2.1, SMARCA2, ELN, AC243587.1, HMGN2P5, RP11-611O2.3, KRT18P57, HNRNPA1P5, SPECC1L, ANKRD20A17P, CLEC19A, XKR5, SEPTIN7P6, GARNL3, AKTIP, GLUD1P3, RP11-815J4.6, ULK4P2, PCBP2P1, HYDIN,
SPDYE15, SEPTIN14P19, SEC22B, GALNT11, ZNF107, KIZ, RP11-574K11.31, MYOT, IFT70B, ZNF33A, RP11-252A24.2, OFD1P6Y, OR7E158P, LL22NC03-80A10.6, NKAPP1, PFN1P2, PHF20L1, BIRC6, BEAN1, GNRHR, PCGF3, C2orf92, NUDT7, TET1, CYP4A11,
ENO4, CLMN, ARSD, SHQ1, FRG1HP, AQP4, BLID, ANKRD36, ZBTB32, CLSTN2, SETMAR, RP11-160C18.2, BMS1P17, FBXL13, CCDC148, PGGT1B, RAB28P5, ZNF519, RPL23AP87, RPL23AP81, PTPRB, CTD-2311M21.2, UGT3A1, FAR2, ZNF805,
RP11-755J8.1, OR51A10P, SPPL2A, ZNF19, ZNF841, ADAM20, ZNF75D, PEX1, PDPR, PUS7L, HOXB3, LINC00674, RP11-467J12.4, SLC47A1, SRP54-AS1, TAF1, BRWD1, UBE2Q2P1, MLYCD, DST, MRPS6P2, STRIP1, AP4B1, TPST2

Transcription factor: ZNF417 (zinc finger protein 417)
